spondyloepiphyseal dysplasia, sensorineural hearing loss, intellectual developmental disorder, and Leber congenital amaurosis
Saccharomyces cerevisiae S288C, Alliance of Genome Resources disease annotations

A syndrome characterized by early-onset retinal degeneration, sensorineural hearing loss, short stature, vertebral anomalies, epiphyseal dysplasia, and motor and intellectual delay that has material basis in homozygous or compound heterozygous mutation in NMNAT1 on chromosome 1p36.22.

Identifier: DOID:0112290
Synonyms: SHILCA; SHILCA Syndrome; SPONDYLOEPIPHYSEAL DYSPLASIA, SENSORINEURAL HEARING LOSS, IMPAIRED INTELLECTUAL DEVELOPMENT, AND LEBER CONGENITAL AMAUROSIS
Parent terms: is a autosomal recessive disease; is a spondyloepiphyseal dysplasia; is a sensorineural hearing loss; is a intellectual disability; is a Leber congenital amaurosis; is a syndrome
Evidence codes: IEA electronic annotation

Associated genes (2):
- NMA1 (nicotinamide-nucleotide adenylyltransferase NMA1): implicated via orthology, IEA based on NMNAT1 (Hsa)
- NMA2 (nicotinamide-nucleotide adenylyltransferase NMA2): implicated via orthology, IEA based on NMNAT1 (Hsa)
